Transcription factor: YY2 (YY2 transcription factor)
Species: Homo sapiens
Database: ChEA3 tissue library, lung
Content: genes co-expressed with the factor in samples of this tissue

Co-expressed genes (300):
UBE2M, AMMECR1L, C1orf94, ZNF536, AP000357.4, RPS4XP3, PAPOLB, ATG4A, ALG3, RP11-435I10.4, GLIS1, TMEM233, CNOT6, CABLES2, RP11-133K1.1, GPAT3, COX15, ZNF605, RP11-112J1.1, TTC8, MBD3, CLGN, GOT1, ZC3H8, PLD4,
TAF1, FUT2BP, RP11-34P1.1, HMGB1P8, CALCB, GOLGA8G, RP11-74C1.2, SRR, COX6A1P2, MPPE1, TSEN15, SMARCD3, ACOT7, SESN2, USP3, C1orf159, PALB2, PLA2G5, PAQR7, PRKAG2, GPATCH4, SPRTN, TCEAL4, WBP4, CIAO3,
POLD4, MRTO4, MND1, UROD, RP11-111H13.1, RPS27A, RPL15P2, CSRP3, SPOP, RP11-819M15.2, TCP1, DDTL, TARM1, CKS1BP3, ADAM29, RP11-552F3.12, HMGB1P5, INO80B, RPS3AP44, EOLA2, ZNF602P, B4GALT2, EIF1AXP1, SAP130, CTB-47B11.1,
RP11-65E22.2, HMGB1P20, GOSR2, ANP32B, BORCS7, ANKFN1, RP11-889L3.1, RPL5P22, RP11-90H3.2, RPL23P2, NMT2, CFAP74, NTPCR, FBXL8, PFAS, RFXAP, POLR3E, RIMKLA, AVEN, CTC-559E9.6, PPHLN1, RP11-700P18.2, FASTKD5, DND1, SLC18B1,
FAM86JP, CBX3P9, RPS19P3, HMGB1P11, ZNF701, RP11-172F4.2, SMUG1, KIF4A, SEC61A2, RUMY2, SFPQ, AURKA, MXD3, WFDC8, AC104306.1, RASD2, PFN1P1, SLC35E4, CCDC9B, SGO2, RPL5P5, CHTOP, RTN4, ZFYVE19, NIP7,
EIF1AX, CALM2P2, RAB13, RP11-603J24.9, CTD-2528L19.3, PLA2G10, C22orf39, RPL10AP6, NCLN, FSAF1, GBE1, ANKS6, WBP11P1, FAH, AC012454.4, TRAPPC2L, ZRANB1, CYP3A43, HSP90AB2P, RP11-864N7.2, ZNF428, HAP1, RP11-364B6.2, RP4-800G7.2, PIN4,
RP11-425L10.1, CENPW, PTMA, HS3ST3A1, CIMIP2A, SEPTIN7P7, TTF2, MIS18A, RP11-124L9.2, PSMC5, LUC7L, ZNF503, SLC24A5, TYW3, HDDC3, TBC1D3I, PGRMC2, AGMO, RECQL, ITGB1BP1, YBX1P1, ATG10, HOXC6, ZNF44, GSTM5,
GSPT1, RP13-130D24.1, BAG5, ADO, A1CF, PGAM1, PDE4C, FOXP3, GTF2H2B, COX5A, CCNF, CALR, ANKRD19P, KCTD9, MYL6B, NDUFAF2, RUMY1, RP11-330M2.4, RUNDC1, CLCN2, NOC3L, G2E3, CHCHD1, INTS3, RPL12P38,
SAT2, LRRC47, NOP14, CBX5, RP11-561B11.2, BAIAP3, TOMM40, ZBED3, YLPM1, UBR7, SAMD1, AP4M1, ZNF589, RPL5P29, LMNB1, RP11-15G8.1, RAB1B, SKA1, GPAM, RUSC1, ISG20L2, EID2, RAB22A, TPRN, CKAP2L,
KLHDC2, AGGF1, MOSMO, EEF1DP5, RP11-643G16.4, STK16, TAF5L, KCTD19, KCNJ12, CCT2, DRG2, LBR, EIF3A, BNIP3P37, ZNF649, FBXO40, ALKBH3, CCDC34, PRKAR2A, GEMIN8, KCNJ10, MRPL47, VTI1A, CTSV, PPP2R3B,
RPL5P4, WDR13, NUCKS1, AC090498.1, UBOX5, NACA4P, ATXN10, ZNF619, SOCS5, ASB16, INCENP, NIPA2, CSAD, DNAJC25, ZC3H18, NALF1, SIM1, METRN, BTBD6, ATF4P3, NFATC4, EMC1, LRTM2, MRPS25, APCDD1L,
SFR1, DIXDC1, MANF, SASS6, SUSD1, RP11-153I24.5, PSMD2, RNF41, SNX22, CNPY2, SNRPFP1, PSMC1, GAL3ST4, HSFY1, HMGN2P46, GTF2IP11, PTN, TRMT10C, FTSJ3, SAC3D1, DNAJC11, SYNJ2, ARMC10, CENPE, LILRA4
